Organism: Homo sapiens
Source: ChIP-Atlas target genes
Method: ChIP-seq peaks within 1 kb of the transcription start site, averaged over public experiments; at most 1,000 genes are listed

Genes ranked by mean peak score (7):
- PAXBP1 (PAX3 and PAX7 binding protein 1)
- PHYH (phytanoyl-CoA 2-hydroxylase)
- CRYBB2 (crystallin beta B2)
- ZMYM3 (zinc finger MYM-type containing 3)
- BAIAP2L2 (BAR/IMD domain containing adaptor protein 2 like 2)
- PPARGC1A (PPARG coactivator 1 alpha)
- AR (androgen receptor)

Factor: SOD1 (superoxide dismutase 1)
